Organism: Homo sapiens
Source: MSigDB 2026.2.Hs, GO biological process

Members (7):
APC CDK5RAP1 CDKN2A INCA1 LATS1 LATS2 TFAP4

Set: GOBP_NEGATIVE_REGULATION_OF_CYCLIN_DEPENDENT_PROTEIN_SERINE_THREONINE_KINASE_ACTIVITY
negative regulation of cyclin-dependent protein serine/threonine kinase activity
Exact source: GO:0045736
